Organism: Homo sapiens
Source: ChEA3 tissue library, all tissues
Content: genes co-expressed with the factor in samples of this tissue

Co-expressed genes (300):
ZC3H12A, MMP19, ICAM1, GADD45B, IL1RN, PLAUR, CSRNP1, SOCS3, CCRL2, IER3, PFKFB3, SLAMF7, AMPD3, PIM3, CCR5, SPSB1, JUN, LILRB4, FOSB, SOD2, DUSP5, CD68, CD274, GM2A, TNF,
SLC15A3, CXCL2, MSC, TM4SF19, NIPAL4, TRAF1, RNF19B, TICAM1, RAB7B, SPHK1, CTSZ, CLCF1, NEURL3, INSIG1, IL27, OASL, FNIP2, ITPKC, CEBPB, CXCL3, IRAK2, FTL, SRC, CTSB, PPP1R15A,
SQOR, GPR84, ACOD1, CCL3L3, IL10, EMILIN2, TNIP1, CD40, CDKN1A, SERPINB2, CD83, EHD1, TRIP10, TM4SF19-DYNLT2B, RAB20, NINJ1, PLA2G7, LGMN, NFKB2, TRIB1, CTSL, LACTB, HBEGF, NR1H3, NFKBIE,
CREG1, SIGLEC1, RGCC, KMO, NR4A1, ACP5, PSAP, LHFPL2, NR4A3, BCL3, RSAD2, CYP27B1, CXCL8, FOSL2, LONRF3, ABTB2, LAMP1, NFKB1, MMP9, RASL11A, METRNL, DCSTAMP, USP12, ADORA2A, DHX58,
GBP1, NFKBIZ, TNFSF9, TNFAIP2, EPOP, KCNJ5-AS1, PTGS2, FFAR3, SLC2A6, RELB, TNIP3, IL6, DRAM1, SOCS1, BTG2, CCL3, MSR1, OCSTAMP, CCL2, MAPKAPK2, ARHGAP31, IL1B, PKD2L1, FLVCR2, SLC49A3,
COXFA4L3, MAFG, CSF1, TMEM51, FOLR2, ZFP36, IL15RA, SERTAD1, PTPN1, NPC2, GRN, KLF6, LILRB5, IFI30, ATP13A3, CXCL16, FCGRT, DOT1L, RGL1, MAN2B1, C1QC, GRAMD1A, CXCL11, SFRP5, MAP2K3,
SLAMF1, STX11, PI4K2A, SRXN1, LILRB2, GPR132, CTSD, TFEC, C1QA, PLK3, IFIT3, CAPG, NECTIN2, VSIG4, CHMP4B, ADM, SLC43A2, TIPARP, TOM1, CHST4, IFIH1, WI2-1896O14.1, ETS2, PPIF, SDC4,
SLC26A11, MFSD2A, MOB3C, JUND, RNASE1, IFIT2, SMAD7, ADRA2B, CYP1B1, IER5, CSF3, TNFRSF1B, KCNN4, EMP1, CD163, TP53BP2, NFE2L2, BHLHE40, FUCA1, MREG, HELZ2, PLEKHM2, CH507-9B2.1, PILRA, HEXB,
CMPK2, CD84, FPR3, TREM2, MAFK, P2RX7, CCR1, CCL3L1, TPRA1, STAB1, MGAT1, KCNK13, TCIM, NFKBIA, HMOX1, BATF2, SQSTM1, CHIT1, SGMS2, B4GALT5, CD80, PDGFB, PNP, THBD, OTUD1,
ZNFX1, SLC25A25, ISG15, IRF5, SBNO2, MS4A4A, PLEK, ZNRF2, BCL2A1, TYMP, XXBAC-BPG116M5.17, LILRB1, ETV3, CLDN23, IL10RA, MAP3K8, PIK3R5, PXDC1, GADD45A, CSTB, PIK3AP1, GLA, ACP2, CEBPD, NPL,
EGR2, ADPRH, ADAP2, SNX9, ABCD1, SLC43A3, RND1, KDM6B, COL23A1, GCH1, GPNMB, LAP3, SLC7A11, MCL1, PLEKHO1, RP11-12A2.1, PLD3, RIPK1, FCAMR, ARHGEF11, GEM, FTH1, GADD45G, SGPP2, TSLP,
CD4, TNS3, OSCAR, CYP27A1, GNS, CHST7, GPR137B, P2RY6, SERPINB8, DUSP2, SEMA6B, TNFAIP8, CTSH, ARC, PLEKHO2, OLR1, ELL, HK2, SRF, ARID5A, ARL8A, LILRA3, ARHGEF10L, STX4, ACSL1

Transcription factor: ATF3 (activating transcription factor 3)
